# regulation of amyloid-beta clearance (GO:1900221)

Organism: Homo sapiens
Source: miEAA, GO Annotations indirect mature

microRNAs (81):
hsa-miR-21-5p, hsa-miR-3116, hsa-miR-7109-5p, hsa-miR-3659, hsa-miR-518c-5p, hsa-miR-15b-5p, hsa-miR-4488, hsa-miR-92a-3p, hsa-miR-4731-5p, hsa-miR-890, hsa-miR-485-5p, hsa-miR-6838-5p, hsa-miR-425-5p, hsa-miR-922, hsa-miR-520a-5p, hsa-miR-6817-3p, hsa-miR-4706, hsa-miR-6873-3p, hsa-miR-6846-5p, hsa-miR-199a-3p, hsa-miR-497-5p, hsa-miR-6884-5p, hsa-miR-4661-3p, hsa-miR-874-3p, hsa-miR-4665-5p,
hsa-miR-615-3p, hsa-miR-30a-5p, hsa-miR-1228-5p, hsa-miR-2861, hsa-miR-3191-5p, hsa-miR-5787, hsa-miR-1237-5p, hsa-miR-3152-3p, hsa-miR-4443, hsa-miR-3612, hsa-miR-330-5p, hsa-miR-1286, hsa-miR-449a, hsa-miR-4486, hsa-miR-650, hsa-miR-2467-3p, hsa-miR-6889-5p, hsa-miR-6751-5p, hsa-miR-520h, hsa-miR-3678-3p, hsa-miR-6777-5p, hsa-miR-195-5p, hsa-miR-449b-5p, hsa-miR-6764-3p, hsa-miR-199a-5p,
hsa-miR-17-5p, hsa-miR-671-5p, hsa-miR-18a-3p, hsa-miR-873-5p, hsa-miR-34a-5p, hsa-miR-6848-5p, hsa-miR-571, hsa-miR-4722-5p, hsa-miR-4505, hsa-miR-6824-3p, hsa-miR-1275, hsa-miR-4254, hsa-miR-1908-5p, hsa-miR-24-3p, hsa-miR-4697-5p, hsa-miR-8085, hsa-miR-4781-5p, hsa-miR-25-5p, hsa-miR-3175, hsa-miR-5586-3p, hsa-miR-16-5p, hsa-miR-525-5p, hsa-miR-7110-3p, hsa-miR-326, hsa-miR-4259,
hsa-miR-6731-5p, hsa-miR-15a-5p, hsa-miR-6803-5p, hsa-miR-424-5p, hsa-miR-7855-5p, hsa-miR-4749-5p
